PMC2238763-1471-2148-7-243-S4.doc-0-Additional File 4 List Of Primers Used For Resequencing Of The BXO8 LPS Locus IRF6
Homo sapiens, Enrichr library Rummagene transcription factors

Study: PMC2238763
Set type: gene sets mined from supplementary tables of open-access papers
Resource: https://rummagene.com/

Genes (29):
ABCA4 CA4 CERKL CLCC1 CRB1 FAM161A FSCN2 IMPDH1 MERTK NR2E3 NRL OFD1 PDCD2 PDE6B PRCD PRPF3 PRPF31 PRPF8 RHO RP1 RP2 RP9 RPE65 RPGR SEMA4A
SNRNP200 TOPORS TULP1 USH2A
